# ZFP69 (ZFP69 zinc finger protein)

Organism: Homo sapiens
Source: ChEA3 tissue library, brain
Content: genes co-expressed with the factor in samples of this tissue

Co-expressed genes (300):
TRAV12-2 RP5-996D20.3 RPL12P20 AC006960.5 ZNF470 CAPNS2 CTD-2027I19.2 LSM3P5 ZNF75BP RBP2 DNTTIP2 JKAMP HAVCR1 ATRX RUNX2 SPPL2A RP11-348M3.2 RP5-905H7.10 HDAC1P1 SNRPCP5 CTD-2126E3.5 BRD8 RANP3 CAND1 RP4-799P18.5
ACTG1P16 OR52B5P AC092159.1 RP11-1275J23.3 UNC5CL IL6R MARCHF10 RP11-75A9.3 RP11-713H12.2 RP11-851M3.1 ST6GALNAC3 CCNE1 RP11-511I11.1 SRPX2 TGM5 FAUP2 RP11-313J2.1 RP11-308N19.5 PRDM5 RBMXL1 ZNF577 GPHB5 RP11-365D23.4 LRR1 SLC2A3P2
GOLGA6L6 EPHA7 RLIMP1 CDY18P AASDH QRSL1P2 CH17-478G19.2 RPL31P12 MID1 BNIP2 CTD-2210A23.1 HACD4 TXNP6 WFDC11 SRSF3 PSME4 VEPH1 RP5-878I13.2 BBOF1 RP11-386B13.1 CNGB3 GPR18 DPP8 CDCA7 CHMP1B2P
CDO1 SLC44A1 RP11-753E22.3 THOC2 GPR83 SLC38A2 MECOM RP11-47F1.1 CDK6 RP11-363I22.3 MAP3K1 SFR1P2 EIF1AY SSX2 ABCD3 CTD-2521M24.13 CRK RBPJ RP11-1280N14.3 SUPT16H PATE4 FERP1 GOLT1B RP4-667H12.4 PDGFC
STRAP ZNF572 ERVMER34-1 CMTR2 LDHAL6CP N4BP2 ZNF436 HBP1 VRK1 STON2 SLC25A1P5 ACTR3B OCLN RP11-759F5.1 NR2E1 MBD1 AC012513.4 RP11-187C18.4 PTPRG SRGAP2B CFAP141 YBX3P1 RP11-739N20.3 DNA2 ZFP90
ENAH C10orf55 GTPBP10 MARCKS OSBP SRSF2 C6orf62 RP11-439I14.1 ZNF292 AQR ZNF410 IL12B ABO SPOPL CYP2R1 UBA3 HAUS6 AC079448.1 STK32A DDX5 EPPIN INSL4 GALR1 VPS54 ANKRD20A19P
GABPB2 TRPC3 ASCC1 POLE2 RP11-106J23.1 DMTF1 WDR64 AC093616.4 RP1-169I5.4 PIBF1 EFCAB3 FABP7 CARF FAM111A TCF12 EPHA3 OR11H7 SOX6 HELZ CAMK2D MSH4 ORC4 HAT1 SLC25A52 KRTCAP3
SRGAP2C RP11-113D6.10 STT3A PARP15 RAPH1 PPP2R5E RHOQP1 CACUL1 CWC27 RAD51AP2 FKTN CDY4P VNN3P SYNE2 RP11-386I14.2 TRIM33 CFAP61 ANKRD10 CSNK1A1 ZNF578 LPP SRSF10P1 HDAC8 NPFFR2 MSTO2P
AC005477.1 SEPTIN11 RP11-1070B7.3 RP11-1198D22.1 RP11-350D23.4 SNAPC1 RP11-234A1.1 PRKD1 TECRL ACSM2B RP11-157K17.5 ALG10B ZNF780A CDC6 SRSF10 TMEM267 RPL7L1P8 RP11-259G18.1 RRM1 DYNC2H1 SKP1P3 WTAP DDX3X THUMPD1 DELEC1
ACOT12 RP11-178C3.6 PPP1R12BP2 RESF1 SMURF2P1 GCA RP11-15J10.1 TP53INP1 EIF4HP1 PAPOLA CBX3P3 CCND2 CDK1 TWSG1 SEMA6D ARGFXP2 ETV5 TBX5 BCLAF1 RP11-572P18.1 SRSF6 RGS13 CTC-359D24.3 FANCB TMEM236
ZNF518B NRBF2P5 PON2 MORF4L1 BEST3 ZNF492 RBBP6 RP11-793H13.12 SNX4 ANGPTL1 CHD9 CRACR2A TGIF1 DIPK2A AP002962.1 XRCC5 PPIP5K2 DMRT3 HSPBAP1 RFC4 ZNF286A RPL7L1P1 DTX2P1 RP11-550A9.1 DCLRE1C
TMEM33 HTN3 RP11-58E21.1 SNRPGP10 TICAM2 NEURL3 PLG AC254788.1 VN1R1 BLTP1 PPP1R12A BMS1P2 RP1-303A1.1 CEP162 RP11-235D19.4 CDC42EP3 LCLAT1 TMEM270 LCORL PWP1 ZNF484 DCAF1 CALM2 NME7 RPL7L1P10
